Organism: Homo sapiens
Source: Alliance of Genome Resources disease annotations
Evidence codes: IAGP association of genotype and phenotype

Associated genes (1):
- PEX1 (peroxisomal biogenesis factor 1): implicated, IAGP

Disease: peroxisome biogenesis disorder 1A
A Zellweger syndrome that has material basis in homozygous or compound heterozygous mutation in the PEX1 gene on chromosome 7q21.
Identifier: DOID:0080476
Synonyms: PBD1A; peroxisome biogenesis disorder 1A (Zellweger)
Parent terms: is a Zellweger syndrome
